microRNA set: GO0050732 negative regulation of peptidyl tyrosine phosphorylation
Species: Mus musculus
Database: miEAA, miRWalk GO mature

microRNAs (6):
mmu-miR-181a-5p mmu-miR-181b-5p mmu-miR-301b-3p mmu-miR-34b-5p mmu-miR-7b-5p mmu-miR-9-5p
